Compound: FINGOLIMOD-PHOSPHATE
Species: Homo sapiens
Database: DGIdb

Targets (5):
- S1PR1 (sphingosine-1-phosphate receptor 1): agonist; GuideToPharmacology
- S1PR5 (sphingosine-1-phosphate receptor 5): agonist; GuideToPharmacology
- S1PR3 (sphingosine-1-phosphate receptor 3): agonist; GuideToPharmacology
- S1PR4 (sphingosine-1-phosphate receptor 4): agonist; GuideToPharmacology
- S1PR2 (sphingosine-1-phosphate receptor 2): agonist; GuideToPharmacology
